Ptprr
Mus musculus, miEAA, miRTarBase mature

microRNAs (18):
mmu-miR-1187, mmu-miR-1198-5p, mmu-miR-297a-5p, mmu-miR-297b-3p, mmu-miR-340-5p, mmu-miR-369-3p, mmu-miR-374b-5p, mmu-miR-466a-3p, mmu-miR-466a-5p, mmu-miR-466d-3p, mmu-miR-466e-3p, mmu-miR-466e-5p, mmu-miR-466n-3p, mmu-miR-466p-5p, mmu-miR-467g, mmu-miR-511-3p, mmu-miR-669f-3p, mmu-miR-669m-3p
